GO term: histamine receptor activity
Species: Xenopus tropicalis
Database: Gene Ontology annotations
Description: Combining with histamine to initiate a change in cell activity. Histamine is a physiologically active amine, found in plant and animal tissue and released from mast cells as part of an allergic reaction in humans.
Identifier: GO:0004969
Parent terms: is a G protein-coupled amine receptor activity
Aspect: molecular function
Evidence codes: IBA biological aspect of ancestor; IEA electronic annotation

Genes annotated directly (3):
- LOC116411746 (histamine H3 receptor-like): enables, IBA
- LOC116411747 (histamine H3 receptor-like): enables, IBA
- LOC116411748 (histamine H3 receptor-like): enables, IBA

Genes annotated directly: enables, IEA (5):
hrh3, hrh4.b2, hrh4.g2, LOC100498398, LOC116411706

Genes annotated directly: enables, IEA; IBA (12):
hrh1, hrh2, hrh4.d1, hrh4.e1, hrh4.f1, hrh4.f2, hrh4.f5, hrh4.f6, hrh4.f7, hrh4.g1, hrh4.g3, LOC116411749
